Organism: Mus musculus
Source: miEAA, miRTarBase mature

microRNAs (20):
- mmu-miR-290a-5p
- mmu-miR-292a-5p
- mmu-miR-3087-3p
- mmu-miR-3110-5p
- mmu-miR-329-3p
- mmu-miR-344d-3p
- mmu-miR-344e-3p
- mmu-miR-3471
- mmu-miR-362-3p
- mmu-miR-369-3p
- mmu-miR-374b-5p
- mmu-miR-380-3p
- mmu-miR-410-3p
- mmu-miR-466f-3p
- mmu-miR-466i-3p
- mmu-miR-467f
- mmu-miR-511-5p
- mmu-miR-5125
- mmu-miR-669f-3p
- mmu-miR-669n

microRNA set: Ints6
